# PMC7733475-41525 2020 159 MOESM6 ESM.xlsx-Oncokb Cosmic 4852-Supplementary Data 5 List Of Differentially Retained Introns Between IR Clusters INSR

Organism: Homo sapiens
Source: Enrichr library Rummagene kinases
Set type: gene sets mined from supplementary tables of open-access papers
Resource: https://rummagene.com/

Genes (113):
ACTG1, AKT1, AKT2, ARAF, ATXN2, B2M, BAP1, BAX, BCL3, BIRC3, BIRC8, CALR, CD74, CHD2, CNBP, CNOT3, CRBN, CRKL, CTNNB1, CYLD, DAXX, DDB2, DDIT3, DDX5, DNM2,
DUSP22, EED, ELF3, ERBB2, ERBB3, ERCC3, ERCC5, ERF, ERRFI1, EWSR1, EZH2, FANCA, FEN1, FLCN, FSTL3, FUBP1, FUS, GPS2, GTF2I, H3-3A, H3-5, HDAC7, HNRNPA2B1, HRAS, IGF2BP2,
IKBKB, INPPL1, KDM5C, KMT2B, LRIG3, LZTR1, MAF, MAX, MCL1, MDM2, MED12, MEN1, MST1, MST1L, MST1R, MUTYH, MYD88, NAB2, NDRG1, NFKBIA, NFKBIE, PABPC1, PABPC3, PDGFRB, PER1,
PLCG1, PML, POLG, POU5F1, POU5F1B, PSIP1, PTK6, PTPN1, PTPN6, RAF1, RBM15, RECQL, RECQL4, RNF43, RPS6KB2, RTEL1, SETDB1, SFPQ, SGK1, SMARCD1, SPEN, SRSF2, SRSF3, STAT3, STAT6,
TAF15, TCF3, TFE3, TNFRSF14, TP53BP1, TRAF7, TRIM27, TYK2, VEGFA, WHR1, XBP1, XIAP, XPC

Study: PMC7733475
